microRNA set: Txnl4a
Species: Mus musculus
Database: miEAA, NPInter mature

microRNAs (4):
- mmu-miR-6240
- mmu-miR-1930-5p
- mmu-miR-615-3p
- mmu-miR-673-3p
